# REGULATORY T CELLS

Organism: Homo sapiens
Source: Enrichr library ARCHS4 Tissues
Set type: genes most highly and specifically expressed in a cell line or tissue across uniformly processed public RNA-seq samples
Resource: http://amp.pharm.mssm.edu/archs4

Genes (2316):
AAGAB, ABCB7, ABCD2, ABHD13, ABHD14A-ACY1, ABHD14B, ABI3, ABRACL, ABT1, ABTB1, ACAP1, ACER1, ACKR1, ACKR3, ACOT4, ACOT8, ACOX3, ACP5, ACSL5, ACTBP1, ACTBP9, ACTG1P14, ACTG1P15, ACTG1P21, ACTG1P23,
ACTG2, ACVR1, ADAM12, ADAMTS7P4, ADGRE1, ADGRE5, ADIRF, ADK, ADORA2A, ADPRH, ADPRM, ADTRP, AEN, AFAP1L2, AGA, AGAP2, AGAP7P, AGFG2, AGMAT, AGR2, AGR3, AGTRAP, AHSP, AIM2, AIP,
AK4P2, AKAP3, AKR1C6P, AKR1C7P, AKR1D1P1, ALDH3B2, ALDOC, ALG1L1P, ALKBH1, ALKBH3, ALKBH7, ALOX5AP, AMIGO2, AMZ2P2, ANAPC10, ANG, ANK1, ANKDD1B, ANKRA2, ANKRD18EP, ANKRD30A, ANKRD31, ANKRD37, ANKRD39, ANKRD44,
ANKRD55, ANO9, ANTXRL, ANTXRLP1, ANXA2R, ANXA9, APBB1, APBB1IP, APH1A, APOBEC3B, APOBEC3C, APOBEC3D, APOBEC3F, APOBEC3G, APOBEC3H, APOD, APOL3, APOM, APRT, AQP3, ARAF, ARB2BP, ARG1, ARHGAP15, ARHGAP25,
ARHGAP30, ARHGAP42P5, ARHGAP9, ARHGDIB, ARHGEF3, ARHGEF6, ARID5A, ARIH2OS, ARL4C, ARL6IP5, ARL6IP6, ARMC10P1, ARMC7, ARMCX6, ARRDC5, ARV1, ASB2, ASB7, ASF1A, ASF1B, ASMT, ASS1P1, ASTE1, ATF1, ATG101,
ATG4A, ATG9B, ATP12A, ATP23, ATP5F1EP2, ATP5MC2P3, ATP5MKP1, ATP5PDP2, ATP6V0E2, ATP6V1G3, ATRIP, ATXN7L1, AZGP1, AZGP1P1, B2M, B3GALNT1P1, B3GALT4, B4GALT3, B9D2, BABAM2, BAK1, BATF, BBS12, BCAS2P2, BCL11B,
BCL2, BCL2A1, BCL2L1, BCL2L11, BCL2L12, BEND3P1, BET1P1, BEX5, BFSP2, BIK, BIN1, BIN2, BIN2P1, BIN3, BIRC3, BLOC1S5, BLOC1S5-TXNDC5, BMAL1, BNIP1, BOLA1, BORA, BORCS5, BORCS6, BPGM, BRMS1,
BTD, BTF3L4P2, BTF3P10, BTG1, BTG2, BTG4, BTLA, BTN2A2, BTN3A1, BTN3A3, BTNL8, C10orf143, C12orf57, C18ORF21, C1DP1, C1DP5, C1GALT1C1, C1orf50, C2CD4D, C3AR1, CAB39L, CACNA2D4, CALHM2, CAMK4, CAMKMT,
CARD11, CARD16, CARD17P, CARMIL2, CASP1, CASP12, CASP1P2, CASP4, CASP7, CASP8, CASTOR1, CBFB, CBR3, CBX3P2, CBX7, CBY2, CCDC107, CCDC126, CCDC141, CCDC167, CCDC22, CCDC28A, CCDC69, CCDC7, CCDC71,
CCDC88C, CCDC97, CCL14, CCL17, CCL20, CCL22, CCL4, CCNDBP1, CCNQ, CCR1, CCR2, CCR3, CCR4, CCR5, CCR6, CCR7, CCR8, CCR9, CCRL2, CD101, CD177, CD177P1, CD2, CD200R1, CD247,
CD27, CD274, CD28, CD37, CD3D, CD3E, CD3G, CD4, CD40LG, CD48, CD5, CD52, CD53, CD58, CD6, CD69, CD7, CD70, CD79A, CD79B, CD80, CD83, CD96, CDC14A, CDC42SE2,
CDCA8, CDH12P4, CDK5, CDKL4, CDKN1B, CDKN2A, CDKN2C, CDKN3, CDPF1, CDR2, CEACAM1, CEACAM21, CEACAM4, CEACAMP3, CENPM, CENPS, CEP55, CEP72, CGA, CGRRF1, CH25H, CHAC2, CHCHD4, CHI3L2, CHIC2,
CHMP4A, CHMP6, CHMP7, CHRNA6, CHST11, CHST7, CHTF8P1, CIB1, CISH, CKLF, CKLF-CMTM1, CKS1BP3, CLDN5, CLDN8, CLEC2B, CLEC2D, CLIC3, CLNK, CLP1, CLPSL1, CLSTN3, CLYBL, CMAHP, CMC4, CMTM3,
CMTM7, CNKSR1, CNN2P4, COMMD3, COMMD3-BMI1, COMMD5, COMMD6, COMMD7, COMMD8, CORO1A, CORO1B, COX10, COX5BP7, COX6CP1, COX7BP2, COX7CP1, CPA5, CPLANE2, CRADD, CRB3, CREB3L3, CREBL2, CREM, CRIP1, CRLF2,
CRTC2, CRY1, CRYL1, CRYZ, CSAG3, CSF1, CSF2RB, CSGALNACT1, CSK, CSRNP1, CST7, CSTF2, CTAGE15, CTLA4, CTSH, CTSO, CUL9, CUTC, CX3CR1, CXCL13, CXCR3, CXCR4, CXCR5, CXCR6, CYB561D2,
CYCSP38, CYFIP2, CYLD, CYP2R1, CYP4F22, CYP4F23P, CYP4Z1, CYP4Z2P, CYTH4, CYTIP, DAP3P2, DAPP1, DAZL, DCK, DCP1B, DCPH1, DCPS, DDB2, DDIT4, DDX50P2, DDX60, DEF6, DENND1C, DENND2D, DGKA,
DHDH, DHFRP1, DHRS12, DHRS3, DHX58, DIPK1A, DIRAS3, DNAH8, DNAI2, DNAJA1P2, DNAJB1, DNAJB1P1, DNAJC19P9, DNAJC25-GNG10, DNAL4, DNPH1, DOCK2, DOCK8, DOK2, DPEP2, DPP4, DPRXP3, DRC2, DRG2, DTNB,
DTNBP1, DUS2, DUSP10, DUSP11, DUSP16, DUSP2, DUSP23, DUSP4, DXO, DYNLRB2, EBI3, ECE2, ECSCR, EDARADD, EDEM2, EED, EEF1A1P1, EEF1A1P15, EEF1A1P17, EEF1A1P20, EEF1A1P24, EEF1A1P25, EEF1A1P26, EEF1A1P28, EEF1A1P3,
EEF1A1P33, EEF1A1P34, EEF1A1P36, EEF1A1P38, EEF1AKMT1, EEF1B2P2, EEF1B2P4, EEF1B2P6, EEF1DP1, EEF1DP5, EEF1E1-BLOC1S5, EEF2KMT, EEFSEC, EEIG1, EFHD1, EFNA4, EGR2, EGR3, EID3, EIF1AXP1, EIF1P4, EIF3FP1, EIF3FP3, EIF4A1P10, EIF4A1P2,
EIF4A1P4, EIF4BP7, EIF4E3, EIF4EBP3, EIPR1, ELAC1, ELF1, ELF4, ELF5, ELOVL1, EMB, EMBP1, EMC6, EMC9, EMP3, ENO1P1, ENTHD1, EPHB6, EPHX2, EPOR, EPSTI1, ERAP2, ERI1, ERICH6, ERP27,
ESR1, ETHE1, ETS1, ETV2, ETV7, EVA1C, EVI2A, EVI2B, EXOC2, EXOSC1, F5, F8, FAAH2, FAAHP1, FABP4, FAHD2B, FAHD2CP, FAIM2, FAM107B, FAM110A, FAM110C, FAM117A, FAM124B, FAM24B, FAM50B,
FAM78A, FAM86C1P, FAM86EP, FAM86JP, FANCF, FANK1, FARS2, FAS, FASLG, FASTKD3, FASTKD5, FBLN7, FBXL15, FBXL16, FBXO32, FBXO4, FBXO6, FBXO8, FCF1P2, FCMR, FCRL3, FDXACB1, FERMT3, FGD3, FHL3,
FLI1, FLT3LG, FLVCR2, FMO4, FN3KRP, FOXB1, FOXO1, FOXP3, FPGT, FRG1EP, FRG1JP, FSIP1, FTH1P20, FTH1P22, FUNDC1, FUNDC2P4, FUOM, FXYD1, FXYD2, FXYD5, FXYD7, FYB1, FYN, GADD45B, GADD45G,
GALM, GALR2, GAPDHP40, GAPDHP46, GAPDHP49, GAPDHP63, GATA3, GBP1, GBP2, GBP4, GBP5, GCH1, GCHFR, GCNT1, GCNT4, GCSAM, GDPD5, GEMIN8, GET3, GFI1, GFUS, GGACT, GGT1, GH1, GIMAP1,
GIMAP1-GIMAP5, GIMAP2, GIMAP4, GIMAP5, GIMAP6, GIMAP7, GIMAP8, GJB6, GJC3, GLCCI1, GLIPR2, GLRX, GLRX2, GLRXP3, GMFG, GMIP, GNA15, GNB1L, GNG2, GNG5P3, GNG8, GNGT2, GOT2P3, GPA33, GPD1L,
GPKOW, GPN1, GPR108, GPR132, GPR15, GPR171, GPR174, GPR18, GPR183, GPR19, GPR25, GPR34, GPR55, GPR65, GPR68, GPRASP3P1, GPRIN3, GPSM3, GPX7, GRAMD4P8, GRAP, GRAP2, GRAPL, GRK6, GRK6P1,
GRPEL2, GSKIP, GTF2B, GTF2H4, GTSF1, GTSF1L, GVINP1, GYG1P3, GYPC, GZMA, GZMK, GZMM, H1-12P, H1-3, H1-5, H2AC15, H2AC25, H2AJ, H2BC12, H2BC12L, H2BC19P, H2BC20P, H2BC27P, H3C1, H3C10,
H3C4, H4C1, H4C12, H4C14, H4C9, HACL1, HAPLN3, HARBI1, HAUS4, HAVCR1, HAVCR2, HBA2, HBB, HCG4B, HCLS1, HCST, HDDC3, HDHD3, HELQ, HENMT1, HERC5, HERC6, HFE, HIGD1AP16, HINT2,
HIRIP3, HKDC1, HLA-A, HLA-B, HLA-DMA, HLA-DMB, HLA-DPA1, HLA-DQA2, HLA-DQB1, HLA-DRB1, HLA-DRB3, HLA-DRB5, HLA-DRB7, HLA-F, HLA-G, HLA-J, HLA-K, HLA-U, HLA-W, HLF, HMCES, HMGB1P31, HMGB3P22, HMGN2P17, HMGN2P24,
HMGN2P25, HMGN2P32, HMGN2P34, HMGN4, HMHB1, HNRNPA1L2, HNRNPA1P10, HNRNPA1P17, HNRNPA1P21, HNRNPA1P26, HNRNPA1P27, HNRNPA1P44, HNRNPA1P5, HNRNPA1P65, HNRNPA1P67, HNRNPA1P71, HNRNPA1P76, HNRNPA1P9, HNRNPA3P7, HNRNPKP4, HOXA1, HOXB2, HOXB4, HOXB7, HPCAL4,
HPGD, HPRT1, HS3ST3B1, HSD17B8, HSF5, HSPA1L, HSPA8P1, HSPA8P5, HSPA8P8, HSPA8P9, HSPE1-MOB4, HTATIP2, HUS1B, HYAL3, ICA1, ICAM2, ICAM3, ICOS, ID3, IDNK, IDSP1, IFI27, IFI35, IFI44, IFITM1,
IFITM4P, IFNG, IGBP1, IGFLR1, IGHE, IGHV1-3, IGHV1OR15-1, IGHV1OR15-3, IGKC, IGKV3OR2-268, IGSF22, IKBKE, IKZF1, IKZF2, IKZF4, IL10, IL10RA, IL10RB, IL12RB1, IL12RB2, IL15RA, IL16, IL17A, IL17RB, IL18R1,
IL18RAP, IL1R1, IL1R2, IL1RN, IL2, IL21R, IL23A, IL23R, IL24, IL27RA, IL2RA, IL2RB, IL2RG, IL32, IL36A, IL4I1, IL7, IL7R, IL9R, IMP3, INO80B-WBP1, INPP4B, INPP5K, INTS12, INTS9,
IPCEF1, IRF2, IRF5, IRF7, ISCA1P1, ISG15, ISG20, ISOC1, ISY1-RAB43, ITGAL, ITGB2, ITGB7, ITK, ITM2A, IZUMO4, JADE2, JAGN1, JAK3, JAKMIP1, JAML, JMJD4, JMJD7, JOSD2, KAT2B, KATNA1,
KBTBD3, KBTBD4, KBTBD8, KCNA3, KCNN4, KDF1, KIAA0040, KIF4CP, KISS1R, KLF2, KLHDC7B, KLHL22, KLHL34, KLK5, KLRB1, KRCC1, KRT10-AS1, KRT14, KRT18P57, KRT18P61, KRT18P7, KRT23, KRT7, KRT8P33, KRTAP16-1,
KRTAP29-1, KTI12, LACTB2, LAG3, LAIR2, LAMP3, LAP3P2, LAPTM5, LARP1P1, LAT, LAX1, LAYN, LBH, LCK, LCMT1, LCN10, LCP1, LCP2, LDAH, LDHAP3, LDHAP4, LDHAP7, LDHC, LDLRAD4, LDLRAP1,
LEF1, LEKR1, LENG1, LEPROTL1, LFNG, LGALS1, LGALS3, LGALS9, LHFPL1, LHPP, LIME1, LIMS2, LIN37, LINC00431, LINS1, LIPC, LMAN2L, LMBRD1, LMCD1, LPAR2, LPAR5, LPAR6, LPXN, LRR1, LRRC32,
LRRC61, LRRC8C, LRRIQ3, LSM10, LSM2, LSM3P3, LSP1, LSR, LTA, LTB, LTF, LXN, LY6E, LY6G5C, LY75, LY9, LY96, LYPD3, LYPLA2, LYRM9, MAD1L1, MAD2L1BP, MAF, MAGEH1, MAIP1,
MAL, MAMSTR, MANSC4, MAP1LC3B2, MAP2K4P1, MAP3K1, MAP4K1, MAPK13, MARCHF3, MARS2, MAT2B, MAX, MB21D2, MBOAT1, MBOAT4, MCEE, MCUB, MDFIC, MDP1, MED11, MED27, MED30, MED31, MED7, MEI1,
MEIG1, MEOX1, METTL18, METTL23, METTL25, METTL27, METTL4, MFHAS1, MFNG, MGME1, MGMT, MGP, MICB, MICOS10-NBL1, MICOS10P3, MIF4GD, MKRN4P, MKS1, MMEL1, MMP20, MOB2, MOB3A, MOB3C, MOSPD1, MOSPD3,
MPG, MPZL2, MPZL3, MRM3, MRPL24, MRPL30P1, MRPL37P1, MRPL53, MRPL53P1, MRPL54, MRPL57P3, MRPL58, MRPS10P1, MRPS18A, MRPS31P4, MRPS36P1, MS4A15, MSC, MSL3B, MSMP, MSX2P1, MT1DP, MT1E, MT1F, MT1L,
MT1P3, MT1X, MT1XP1, MTCO1P3, MTCO2P2, MTCO2P33, MTFP1, MTFR2, MTHFS, MTLN, MTM1, MTMR8, MTND5P2, MTRNR2L2, MUC1, MUC12, MUCL1, MX1, MYCBP, MYD88, MYG1, MYL12BP3, MYO1G, MZT1, NAA80,
NAALADL1, NACA2, NAGA, NAGS, NAP1L2, NAPSA, NAT1, NCAPH, NCF4, NCK2, NCKAP1L, NCR2, NCR3, NDFIP2, NDUFAB1P1, NDUFB4P1, NECAP2, NEDD8-MDP1, NEMP2, NFATC1, NFATC2, NHEJ1, NHLRC4, NIBAN1, NIF3L1,
NINJ2, NIP7P3, NIPAL4, NKAPP1, NLRC3, NLRC5, NME1-NME2, NME3, NMT2, NOB1, NOD2, NPRL2, NR1D1, NR2C2AP, NR4A2, NT5CP1, NT5CP2, NTAQ1, NTHL1, NTMT1, NTRK1, NUBP1, NUDT16L1, NUDT2, NUDT7,
NUP210, NUP37, NUP62CL, NUPR2, NXT1, NXT2, OAS1, OAS2, OASL, OCIAD2, OCM, OLFM2, OR1X1P, OR1X5P, OR2A20P, OR2A9P, OR52N4, OR7A17, OR7E38P, ORC5, ORMDL3, OSM, OSTF1, OTOF, OTULINL,
OVCA2, OXNAD1, OXSM, P2RX5, P2RY10, P2RY8, PABIR1, PABPC1P1, PABPC1P3, PAGE5, PAOX, PARD6A, PARP16, PARP3, PARP4P2, PARP9, PARVG, PASK, PATL2, PBX4, PBXIP1, PCED1B, PCK2, PCYOX1L, PDCD1,
PDCD1LG2, PDCD2L, PDCL3, PDE4A, PDE4B, PDE6D, PDE9A, PDIA3P2, PDK3, PDZD11, PEBP1P3, PECR, PELI1, PERP, PET117, PEX11B, PEX12, PEX16, PEX3, PFN1P11, PFN1P12, PGAP3, PGBD4P1, PGM2, PHB1P19,
PHF19, PHF5AP1, PHOSPHO2, PHTF2, PI16, PIGC, PIGK, PIGU, PIGV, PIK3CG, PIK3IP1, PIK3R5, PIM2, PIN4P1, PINX1, PIP, PIP5K1B, PKD1L3, PKIA, PKMP2, PKMP5, PLAAT2, PLAAT4, PLB1, PLCL1,
PLEKHA3P1, PLEKHB1, PLEKHF1, PLEKHN1, PLGLB2, PLGRKT, PLP2, PM20D1, PMAIP1, PMCH, PMF1-BGLAP, PMM1, PMS2P10, PMS2P5, PMVK, PNMA5, POC1B-GALNT4, POC5, POLE4, POLR1E, POLR1H, POLR3GL, POMC, POPDC2, PORCN,
POTEE, POTEF, POTEKP, POU2F2, PPCDC, PPCS, PPIAP2, PPIAP22, PPIAP30, PPM1M, PPP1R11, PPP1R16B, PPP1R18, PPP1R2, PPP1R2C, PPP1R2P1, PPP1R35, PPP1R3F, PPP1R7, PRADC1, PRAF2, PRDM1, PRF1, PRIM1, PRKCH,
PRKCQ, PRMT9, PRPF18, PRPS1, PRR13P4, PRR29, PRSS21, PRSS30P, PRUNE1, PSMA8, PSMB10, PSMB8, PSMB9, PSMC1P1, PSME2P2, PSTPIP1, PTER, PTGER2, PTGER4, PTGES3P1, PTGES3P2, PTHLH, PTMAP2, PTMAP4, PTMAP8,
PTP4A3, PTPN22, PTPN6, PTPN7, PTPRC, PTPRCAP, PTRHD1, PTTG1, PUDP, PVRIG, PYHIN1, PYM1, PYURF, R3HCC1, RAB19, RAB25, RAB28, RAB30, RAB33A, RAB37, RAB38, RAB39B, RAB9A, RABGGTA, RABIF,
RAC2, RACGAP1, RAD51B, RALGDS, RAMACL, RAMP3, RANGRF, RASAL3, RASGRF2, RASGRP1, RASSF3, RASSF5, RASSF7, RBBP4P1, RBBP4P5, RBKS, RBM38, RBM45, RBMS2P1, RCAN3, RCSD1, RETREG1, RFESD, RFTN1, RGCC,
RGL4, RGPD1, RGPD2, RGS1, RGS10, RGS14, RGS17P1, RGS19, RHBDD1, RHBDD2, RHEBL1, RHNO1, RHOF, RHOG, RHOH, RHOXF1, RIGI, RINL, RIPK3, RLIMP1, RLN1, RLN2, RNF113A, RNF167, RNF25,
RNF32, RNF43, RNFT1, RNFT1P3, RNPEPL1, ROPN1, ROPN1B, ROPN1L, RORA, RORC, RPA2, RPA3, RPIA, RPL10, RPL10L, RPL10P1, RPL10P15, RPL10P3, RPL10P5, RPL12P10, RPL12P12, RPL12P13, RPL12P15, RPL12P17, RPL12P19,
RPL12P2, RPL12P29, RPL12P31, RPL12P33, RPL12P35, RPL12P37, RPL12P4, RPL12P44, RPL12P7, RPL13A, RPL13AP, RPL13AP2, RPL13AP23, RPL13AP5, RPL13AP6, RPL13AP7, RPL13P, RPL13P12, RPL13P2, RPL14P1, RPL14P3, RPL15P2, RPL15P3, RPL17P11, RPL17P20,
RPL17P22, RPL17P25, RPL17P37, RPL17P40, RPL17P50, RPL17P51, RPL18A, RPL18AP16, RPL18AP3, RPL18AP8, RPL18P11, RPL19P13, RPL19P20, RPL19P21, RPL21P1, RPL21P10, RPL21P104, RPL21P11, RPL21P110, RPL21P119, RPL21P12, RPL21P123, RPL21P126, RPL21P127, RPL21P13,
RPL21P131, RPL21P136, RPL21P17, RPL21P2, RPL21P3, RPL21P4, RPL21P41, RPL21P5, RPL21P75, RPL22P22, RPL23AP1, RPL23AP11, RPL23AP14, RPL23AP18, RPL23AP26, RPL23AP3, RPL23AP31, RPL23AP37, RPL23AP38, RPL23AP41, RPL23AP42, RPL23AP43, RPL23AP44, RPL23AP46, RPL23AP48,
RPL23AP52, RPL23AP55, RPL23AP59, RPL23AP65, RPL23AP69, RPL23AP72, RPL23AP74, RPL23AP77, RPL23AP78, RPL23AP89, RPL23AP97, RPL24P2, RPL24P7, RPL24P8, RPL27AP, RPL27AP5, RPL27AP8, RPL29P14, RPL29P2, RPL29P22, RPL29P23, RPL29P30, RPL29P7, RPL3, RPL30P14,
RPL30P15, RPL30P2, RPL30P3, RPL30P5, RPL30P7, RPL31P12, RPL31P28, RPL31P35, RPL31P47, RPL31P49, RPL31P58, RPL31P63, RPL32P29, RPL32P31, RPL32P33, RPL34P1, RPL34P23, RPL34P31, RPL34P33, RPL34P34, RPL34P6, RPL35AP19, RPL35P1, RPL35P4, RPL35P5,
RPL36AP10, RPL36AP40, RPL36AP51, RPL36AP6, RPL37AP8, RPL37P1, RPL37P2, RPL37P23, RPL37P6, RPL38P3, RPL38P4, RPL39P18, RPL39P36, RPL39P38, RPL39P40, RPL39P5, RPL39P6, RPL3P13, RPL3P2, RPL3P5, RPL41, RPL41P2, RPL4P1, RPL4P3, RPL7AP14,
RPL7AP6, RPL7AP60, RPL7L1P3, RPL7P11, RPL7P20, RPL7P38, RPL7P42, RPL7P48, RPL7P5, RPL7P50, RPL7P53, RPL7P7, RPL7P9, RPL8P2, RPL9P18, RPL9P2, RPL9P28, RPL9P30, RPL9P31, RPL9P32, RPL9P7, RPLP1P11, RPLP1P6, RPP25L, RPP40,
RPS10P16, RPS10P28, RPS10P3, RPS12P23, RPS14, RPS14P4, RPS14P8, RPS15AP1, RPS15AP11, RPS15AP12, RPS15AP18, RPS15AP24, RPS15AP25, RPS15AP27, RPS15AP38, RPS15AP40, RPS15AP6, RPS15P5, RPS15P9, RPS16P8, RPS17P5, RPS18, RPS18P12, RPS18P13, RPS19P1,
RPS19P3, RPS20P1, RPS20P15, RPS20P2, RPS20P4, RPS20P5, RPS23P1, RPS23P7, RPS24P7, RPS26P13, RPS26P2, RPS26P31, RPS26P43, RPS26P54, RPS26P55, RPS26P56, RPS26P6, RPS26P8, RPS27, RPS27AP2, RPS27AP3, RPS27P14, RPS27P15, RPS27P20, RPS27P23,
RPS27P25, RPS27P29, RPS28P7, RPS29, RPS29P12, RPS2P1, RPS2P2, RPS2P24, RPS2P32, RPS2P35, RPS2P4, RPS2P44, RPS2P48, RPS2P55, RPS2P6, RPS3AP12, RPS3AP14, RPS3AP22, RPS3AP29, RPS3AP3, RPS3AP43, RPS3AP44, RPS3AP6, RPS3P6, RPS3P7,
RPS4XP11, RPS4XP13, RPS4XP14, RPS4XP16, RPS4XP2, RPS4XP21, RPS4XP22, RPS4XP7, RPS4XP8, RPS6KA1, RPS6P2, RPS6P22, RPS6P25, RPS7P1, RPS7P11, RPS7P14, RPS7P4, RPS7P5, RPS7P6, RPS7P7, RPS7P8, RPS8P10, RPS8P3, RPS9, RPS9P1,
RPSAP1, RPSAP11, RPSAP13, RPSAP14, RPSAP16, RPSAP17, RPSAP18, RPSAP2, RPSAP21, RPSAP28, RPSAP3, RPSAP31, RPSAP39, RPSAP43, RPSAP44, RPSAP46, RPSAP47, RPSAP55, RPSAP61, RPSAP69, RPSAP76, RPSAP9, RRN3P2, RSAD2, RTKN2,
RTN4IP1, RTP4, RUNX3, RWDD3, RYR1, S100A10, S100A4, S100A5, S100Z, S1PR1, S1PR4, SAAL1, SAMD10, SAMD3, SAMHD1, SAMSN1, SARDH, SASH3, SAYSD1, SCAMP2, SCFD2, SCGB1D2, SCGB3A1, SCML4, SDAD1P1,
SDC4, SDF2L1, SDHAF2, SDHAF3, SDHDP6, SDR42E2, SEC14L1P1, SEC14L2, SEL1L3, SELE, SELENOM, SELL, SELP, SELPLG, SEPTIN1, SEPTIN14P8, SEPTIN6, SERGEF, SERPINA6, SERPINB9, SERPINI1, SERTAD3, SETD9, SETP9, SFR1,
SGF29, SGPP1, SGSH, SH2D1A, SH2D2A, SH2D3C, SH3BP1, SH3KBP1, SH3TC1, SIDT1, SIGIRR, SIGLEC17P, SIRPB1, SIRPB3P, SIRPG, SIT1, SKAP1, SLA, SLA2, SLAIN1, SLAMF1, SLAMF6, SLC10A7, SLC16A13, SLC18B1,
SLC25A17, SLC25A1P5, SLC25A20, SLC25A24P1, SLC25A38, SLC25A6P2, SLC27A2, SLC29A3, SLC31A2, SLC35B3, SLC35D2, SLC35F2, SLC35F3, SLC35G3, SLC38A5, SLC41A1, SLC43A1, SLC46A3, SLC5A10, SLC5A5, SLC66A3, SLC9A9, SLCO4A1, SLFN12, SLFN5,
SMAP2, SMDT1, SMG1P2, SMIM35, SMYD3, SNAI3, SNAP47, SNRPCP3, SNRPEP2, SNRPEP4, SNRPGP15, SNRPGP2, SNRPGP5, SNURF, SNX19P2, SNX20, SNX5P1, SOCS1, SORD2P, SOX30, SP140, SP2, SP4, SPAG8, SPATA24,
SPATA31C2, SPATA32, SPCS2P4, SPDEF, SPIN2B, SPINK8, SPNS3, SPOCK2, SPRYD3, SQOR, SRGN, SRP54-AS1, SRP9P1, SS18L2, SSNA1, SSTR3, ST6GAL1, ST6GALNAC4, ST8SIA4, STAC, STAM, STAMBPL1, STAP1, STAT1, STAT4,
STING1, STK16, STK17B, STK24P1, STK33P1, STN1, STX11, STX5, STXBP2, SUCLG2, SULT2B1, SUMO2P1, SUMO2P17, SUPT4H1, SURF2, SUSD3, SUV39H1, SVBP, SVIL2P, SWI5, SYCE1L, SYCE3, SYNGR2, SYS1, SYS1-DBNDD2,
SYTL3, TACSTD2, TAF12, TAFA2, TAGAP, TAP1, TAPBPL, TASP1, TBC1D10A, TBC1D10C, TBC1D19, TBC1D22B, TBC1D4, TBCC, TBX21, TC2N, TCAF2P1, TCF19, TCF7, TCP10L, TCP11L2, TDP1, TDRKH, TECRP1, TEN1,
TENT5C, TES, TESK2, TESPA1, TEX264, TFAP2B, TFB1M, TFB2M, TFF1, TFF3, TFPT, TGDS, THAP1, THAP2, THAP3, THAP7, THAP8, THEM4, THEM5, THEMIS, TIAM1, TIFA, TIGIT, TIMCCP1, TIMD4,
TIMM8AP1, TINF2, TIPE2, TIRAP, TJP3, TK1, TKTL1, TLDC2, TLX2, TMC8, TMCO4, TMEM101, TMEM120A, TMEM126A, TMEM128, TMEM139, TMEM140, TMEM14A, TMEM156, TMEM177, TMEM179B, TMEM187, TMEM191A, TMEM204, TMEM216,
TMEM222, TMEM223, TMEM234, TMEM238, TMEM243, TMEM244, TMEM254, TMEM256-PLSCR3, TMEM265, TMEM267, TMEM35B, TMEM42, TMEM60, TMEM71, TMEM81, TMEM9B, TMPRSS11E, TMPRSS3, TMPRSS6, TMSB10P2, TMSB4X, TMSB4XP6, TMSB4XP8, TNF, TNFAIP3,
TNFRSF10A, TNFRSF13B, TNFRSF14, TNFRSF18, TNFRSF1B, TNFRSF25, TNFRSF4, TNFRSF8, TNFRSF9, TNFSF10, TNFSF11, TNFSF12, TNFSF12-TNFSF13, TNFSF8, TNK1, TNPO1P1, TOB1, TOE1, TOMM20P2, TOX, TOX2, TPK1, TPM3P6, TPMTP1, TPRG1,
TPT1P1, TPT1P13, TPT1P14, TPT1P2, TPT1P4, TPT1P5, TPT1P6, TPT1P9, TRAC, TRADD, TRAF1, TRAF3IP3, TRAJ1, TRAJ10, TRAJ11, TRAJ12, TRAJ13, TRAJ14, TRAJ16, TRAJ17, TRAJ18, TRAJ2, TRAJ20, TRAJ21, TRAJ22,
TRAJ23, TRAJ24, TRAJ25, TRAJ26, TRAJ27, TRAJ28, TRAJ29, TRAJ3, TRAJ30, TRAJ31, TRAJ32, TRAJ33, TRAJ34, TRAJ35, TRAJ36, TRAJ37, TRAJ38, TRAJ39, TRAJ4, TRAJ40, TRAJ41, TRAJ42, TRAJ43, TRAJ44, TRAJ45,
TRAJ47, TRAJ48, TRAJ49, TRAJ5, TRAJ52, TRAJ53, TRAJ54, TRAJ57, TRAJ58, TRAJ6, TRAJ7, TRAJ8, TRAJ9, TRAPPC1, TRAPPC2B, TRAPPC6A, TRAT1, TRAV1-1, TRAV1-2, TRAV10, TRAV12-1, TRAV12-2, TRAV12-3, TRAV13-1, TRAV13-2,
TRAV14DV4, TRAV16, TRAV17, TRAV18, TRAV19, TRAV2, TRAV20, TRAV21, TRAV22, TRAV23DV6, TRAV24, TRAV25, TRAV26-1, TRAV26-2, TRAV27, TRAV29DV5, TRAV3, TRAV30, TRAV34, TRAV35, TRAV36DV7, TRAV38-1, TRAV38-2DV8, TRAV39, TRAV4,
TRAV40, TRAV41, TRAV5, TRAV6, TRAV8-1, TRAV8-2, TRAV8-3, TRAV8-4, TRAV8-5, TRAV8-6, TRAV9-2, TRBC1, TRBC2, TRBJ1-1, TRBJ1-2, TRBJ1-3, TRBJ1-4, TRBJ1-5, TRBJ1-6, TRBJ2-2, TRBJ2-4, TRBJ2-5, TRBJ2-6, TRBJ2-7, TRBV1,
TRBV10-1, TRBV10-2, TRBV10-3, TRBV11-1, TRBV11-3, TRBV12-1, TRBV12-2, TRBV12-3, TRBV12-4, TRBV12-5, TRBV13, TRBV14, TRBV15, TRBV16, TRBV18, TRBV19, TRBV2, TRBV20-1, TRBV21-1, TRBV23-1, TRBV24-1, TRBV24OR9-2, TRBV25-1, TRBV27, TRBV28,
TRBV29-1, TRBV29OR9-2, TRBV3-1, TRBV3-2, TRBV30, TRBV4-1, TRBV4-2, TRBV4-3, TRBV5-1, TRBV5-3, TRBV5-4, TRBV5-5, TRBV5-6, TRBV5-7, TRBV5-8, TRBV6-1, TRBV6-2, TRBV6-3, TRBV6-4, TRBV6-5, TRBV6-6, TRBV6-7, TRBV6-8, TRBV6-9, TRBV7-1,
TRBV7-2, TRBV7-3, TRBV7-4, TRBV7-6, TRBV7-7, TRBV7-8, TRBV7-9, TRBV9, TRDC, TRDV1, TRDV2, TRDV3, TREX1, TRGC2, TRGV10, TRGV2, TRGV3, TRGV4, TRGV5, TRGV5P, TRIB1, TRIM21, TRIM22, TRIM32, TRIM34,
TRIM35, TRIM47, TRIM62, TRMO, TRPV2, TRUB1, TSC22D3, TSHR, TSPAN32, TSTD1, TSTD3P, TTC12, TTC27, TTC32, TTC33, TTC39C, TTLL1, TUBA3D, TUBA3E, TUBA4A, TUT1, TVP23C-CDRT4, TWF2, TXK, TXNDC9,
TXNIP, TYW1B, UBA52P5, UBA52P6, UBA7, UBALD2, UBASH3A, UBBP2, UBE2L6, UBE2SP1, UBL7, UBXN1, UBXN10, UCP2, UCP3, ULK4, UMAD1, UNC93B3, UPRT, UQCRFS1P1, URM1, USP18, USP20, UTS2, UXS1,
VAMP5, VAMP8, VCF1, VCPKMT, VDR, VILL, VIPAS39, VMA22, VNN2, VSIG1, VSIR, VTCN1, VWA5A, WARS2, WAS, WBP1LP1, WDR25, WDR4, WDR53, WDR64, WHRN, WIPF1, WNT10A, WRAP53, XCL1,
XCL2, XKRX, YBEY, YEATS4, YIPF1, YPEL2, YPEL5P2, ZAP70, ZBED10P, ZBED2, ZBP1, ZBTB14, ZBTB2, ZBTB32, ZBTB49, ZBTB8OSP1, ZC2HC1A, ZC3H12A, ZCCHC18, ZDHHC12, ZDHHC18, ZDHHC20P1, ZFAND1, ZFP36, ZFP57,
ZFYVE28, ZG16B, ZHX2, ZKSCAN4, ZMYND19P1, ZNF101, ZNF155, ZNF17, ZNF174, ZNF184, ZNF211, ZNF222, ZNF256, ZNF287, ZNF30, ZNF32, ZNF34, ZNF410, ZNF443, ZNF524, ZNF552, ZNF563, ZNF581, ZNF586, ZNF593,
ZNF597, ZNF671, ZNF691, ZNF749, ZNF775, ZNF79, ZNF792, ZNF80, ZNF815P, ZNF821, ZNF831, ZNF890P, ZNRF2, ZSCAN16, ZSCAN32, ZSWIM3
